STARD4 (Homo sapiens): relations recorded in curated interaction databases

STARD4 interacts with AGTRAP (IntAct/BioGRID) [PMID 32296183]; ARL6IP1 (IntAct/BioGRID) [PMID 32296183]; CCHCR1 (IntAct/BioGRID) [PMID 32296183]; GDAP1 (IntAct/BioGRID) [PMID 32296183]; MTIF3 (IntAct/BioGRID) [PMID 32296183]; SYP (IntAct/BioGRID) [PMID 32296183].